# X-linked chronic granulomatous disease

Organism: Rattus norvegicus
Source: Rat Genome Database disease ontology annotations
Evidence codes: ISO sequence orthology; ISS sequence or structural similarity

A chronic granulomatous disease characterized by X-linked inheritance that has material basis in mutation in the CYBB gene on chromosome Xp21.1-p11.4.

Genes annotated directly (3):
- Cybb (cytochrome b-245 beta chain): ISO from OMIM; ISO from ClinVar PMID:10068684; ISO PMID:10068684; 2 more | treatment, ISO PMID:12804147
- Otc (ornithine transcarbamylase): ISO from ClinVar
- Cyba (cytochrome b-245 alpha chain): ISO from ClinVar PMID:28492532

Identifier: DOID:0070195
Synonyms: CDGX; CGDX; X-linked chronic granulomatous disease, cytochrome B-negative
Parent terms: is a X-linked recessive disease; is a chronic granulomatous disease
